microRNA set: positive regulation of high voltage-gated calcium channel activity (GO:1901843)
Species: Homo sapiens
Database: miEAA, GO Annotations indirect mature

microRNAs (53):
- hsa-miR-1-3p
- hsa-miR-10a-5p
- hsa-miR-10b-5p
- hsa-miR-125a-3p
- hsa-miR-132-3p
- hsa-miR-16-5p
- hsa-miR-186-3p
- hsa-miR-196b-5p
- hsa-miR-19a-5p
- hsa-miR-19b-1-5p
- hsa-miR-19b-2-5p
- hsa-miR-203b-3p
- hsa-miR-2052
- hsa-miR-208a-3p
- hsa-miR-208b-3p
- hsa-miR-2110
- hsa-miR-24-3p
- hsa-miR-26b-5p
- hsa-miR-3150a-3p
- hsa-miR-335-5p
- hsa-miR-34a-5p
- hsa-miR-373-3p
- hsa-miR-378a-5p
- hsa-miR-3934-5p
- hsa-miR-4260
- hsa-miR-4446-5p
- hsa-miR-4450
- hsa-miR-450a-2-3p
- hsa-miR-4635
- hsa-miR-4642
- hsa-miR-4667-3p
- hsa-miR-4680-5p
- hsa-miR-4720-5p
- hsa-miR-4731-3p
- hsa-miR-4799-3p
- hsa-miR-4801
- hsa-miR-5193
- hsa-miR-548u
- hsa-miR-5572
- hsa-miR-5588-5p
- hsa-miR-640
- hsa-miR-6763-5p
- hsa-miR-6790-3p
- hsa-miR-6810-5p
- hsa-miR-6814-5p
- hsa-miR-6821-3p
- hsa-miR-6857-5p
- hsa-miR-6865-3p
- hsa-miR-7158-3p
- hsa-miR-7161-5p
- hsa-miR-764
- hsa-miR-8087
- hsa-miR-92a-3p
